abnormal meiosis
Mus musculus, Mouse Genome Informatics, Mammalian Phenotype annotations of single-gene genotypes

anomaly in the process of nuclear division that results in gametes with one half the normal number of the original cell

Identifier: MP:0001930
Parent terms: is a abnormal gametogenesis; is a abnormal cell cycle
Child terms with annotated genes: abnormal female meiosis (88); abnormal male meiosis (208); abnormal chiasmata formation (21); abnormal chromosomal synapsis (32); abnormal synaptonemal complex (35); abnormal meiotic configurations (3); meiotic nondisjunction (2); abnormal meiotic spindle morphology (11); abnormal meiotic spindle assembly checkpoint (2); abnormal meiotic telomere clustering (2)

Genes whose perturbation gives this phenotype (29):
- 4930447C04Rik (RIKEN cDNA 4930447C04 gene): 4930447C04Rik<em1Amp>/4930447C04Rik<em1Amp> PMID:27796301
- Ankrd31 (ankyrin repeat domain 31): Ankrd31<em1Atot>/Ankrd31<em1Atot> PMID:31000436
- Ccnb1ip1 (cyclin B1 interacting protein 1): Ccnb1ip1<mei4>/Ccnb1ip1<mei4> PMID:12855593
- Cdk2 (cyclin dependent kinase 2): Cdk2<tm1Sgo>/Cdk2<tm1Sgo> PMID:12923533
- Cntd1 (cyclin N-terminal domain containing 1): Cntd1<em1Atot>/Cntd1<em1Atot> PMID:32555348; Cntd1<em2Atot>/Cntd1<em2Atot> PMID:32555348
- Hfm1 (helicase for meiosis 1): Hfm1<Gt(OST347241)Lex>/Hfm1<Gt(OST347241)Lex> PMID:23555294
- Hormad1 (HORMA domain containing 1): Hormad1<tm1Rajk>/Hormad1<tm1Rajk> PMID:21079677
- Hsf2bp (heat shock transcription factor 2 binding protein): Hsf2bp<em2Amp>/Hsf2bp<em2Amp> PMID:32845237
- Lmna (lamin A): Lmna<tm1Rben>/Lmna<tm1Rben> PMID:23382700
- Mcmdc2 (minichromosome maintenance domain containing 2): Mcmdc2<tm3b(EUCOMM)Hmgu>/Mcmdc2<tm3b(EUCOMM)Hmgu> PMID:27760146
- Mei4 (meiotic double-stranded break formation protein 4): Mei4<tm1Bdm>/Mei4<tm1Bdm> PMID:20551173
- Meiob (meiosis specific with OB domains): Meiob<tm1.1Ics>/Meiob<tm1.1Ics> PMID:24068956
- Morc2b (microrchidia 2B): Morc2b<tm1Jw>/Morc2b<tm1Jw> PMID:29329290
- Nedd4 (neural precursor cell expressed, developmentally down-regulated 4): Nedd4<Gt(XA209)Byg>/Nedd4<Gt(XA209)Byg> PMID:35075134
- Paf (patchy fur): Paf/Y PMID:2332613; Paf/Y PMID:16467389
- Poln (DNA polymerase N): Poln<tm1.2Rwd>/Poln<tm1.2Rwd> PMID:28570559
- Poo (primary oocyte ovulation): Poo/Poo PMID:8157170
- Prdm9 (PR domain containing 9): Prdm9<tm1.1Kpgn>/Prdm9<tm1.1Kpgn> PMID:25568937
- Prr19 (proline rich 19): Prr19<em1Atot>/Prr19<em1Atot> PMID:32555348; Prr19<em2Atot>/Prr19<em2Atot> PMID:32555348
- Psmc3ip (proteasome (prosome, macropain) 26S subunit, ATPase 3, interacting protein): Psmc3ip<tm1Rdco>/Psmc3ip<tm1Rdco> PMID:14667414
- Pth2 (parathyroid hormone 2): Pth2<tm1Vlcg>/Pth2<tm1Vlcg> PMID:18483145
- Rad21l (RAD21-like (S. pombe)): Rad21l<tm1Yow>/Rad21l<tm1Yow> PMID:24589552
- Rec114 (REC114 meiotic recombination protein): Rec114<tm1(KOMP)Wtsi>/Rec114<tm1(KOMP)Wtsi> PMID:30569039; Rec114<tm1.2(KOMP)Wtsi>/Rec114<tm1.2(KOMP)Wtsi> PMID:30569039
- Spata22 (spermatogenesis associated 22): Spata22<tm1a(KOMP)Wtsi>/Spata22<tm1a(KOMP)Wtsi> PMID:28297563
- Spo11 (SPO11 initiator of meiotic double stranded breaks): Spo11<tm1Nki>/Spo11<tm1Nki> PMID:21807948; Spo11<tm1Mjn>/Spo11<tm1Mjn> PMID:22549958; Spo11<tm1Bdm>/Spo11<tm1Bdm> PMID:23754961
- Syce3 (synaptonemal complex central element protein 3): Syce3<tm1Rben>/Syce3<tm1Rben> PMID:21637789
- Terc (telomerase RNA component): Terc<tm1Rdp>/Terc<tm1Rdp> PMID:15084742
- Top6bl (TOP6B like initiator of meiotic double strand breaks): Top6bl<em1Arte>/Top6bl<em2Arte> PMID:26917764; Top6bl<em2Arte>/Top6bl<em2Arte> PMID:26917764
- Zc3hc1 (zinc finger, C3HC type 1): Zc3hc1<tm1.2Jduy>/Zc3hc1<tm1.2Jduy> PMID:22696294

Further genes annotated to more specific terms (230):
1700028K03Rik, 1700102P08Rik, Adad2, Ago4, Agpat1, Akap1, Akap9, Ar, Asz1, Atm, Atr, Bax, Bend2, Brdt, Brip1, Brme1, Brwd1, Bsg, Btrc, Ccna1, Ccnb3, Ccne2, Cdc14a, Cdc20, Cdc23,
Cdc25b, Cdkn2d, Cenpv, Cep250, Cep63, Cga, Chtf18, Cks2, Clspn, Cnbd2, Cpeb1, Crem, Ctcfl, Cul4a, Cyp26b1, Dcaf17, Ddx4, Dicer1, Dmc1, Dmrt1, Dmrtb1, Dmrtc2, Dnmt3c, Dnmt3l, Egr4,
Ehd1, Eif4g3, Ewsr1, Exo1, Fanca, Fancd2, Fbxo38, Fbxo43, Fbxo47, Figla, Fkbp6, Fmn2, Fmr1, Fus, Gal3st1, Gja4, Gnpat, Gnrh1, Gnrhr, Gpr3, Gt(ROSA)26Sor, Gtsf1, H2ax, H3f4, Hadh,
Henmt1, Hmmr, Hormad2, Hsf1, Hsf2, Hsf5, Hsp90aa1, Hspa2, Hspa4, Hspbp1, Ift56, In(1)12Rk, In(2)19Rk, Ing2, Kash5, Katnb1, Kctd19, Kif18a, Kiss1r, Kl, Lfng, Lsm14b, Lvs, M1ap, Mael,
Majin, Map2, Map7, Marf1, Mcm8, Mcm9, Mcph1, Mei1, mei11b, mei2-7, mei7, Meikin, Meioc, Meiosin, Mgat2, Mir202, Mlh1, Mlh3, Mnd1, Morc1, Mos, Mov10l1, Mrnip, Msh4, Msh5,
Mybl1, Ndc1, Ndrg3, Nemp1, Nkapl, Nos2, Nos3, Nppc, Npr2, Nr2c2, Nxf2, Om, Pabpc1l, Patl2, Pde3a, Piwil1, Piwil2, Piwil4, Pld6, Pms2, Pold3, Ppp1cc, Ppp2r1b, Prokr2, Psma8,
Rad21, Rad51ap2, Rad51c, Ranbp9, Rbmxl2, Rec8, repro14, repro30, repro36, repro46, Rnf17, Rnf212, Rnf216, Rpl10l, Rspo1, Scai, Scarb1, Scmh1, Setx, Sgo2a, Shcbp1l, Shoc1, Siah1a, Sirt1, Slc19a2,
Slc25a31, Smc1b, Spast, Spdya, Spin1, Spocd1, Stag3, Stra8, Stx2, Sun1, Swsap1, Syce1, Syce2, Sycp1, Sycp2, Sycp3, Tafazzin, Tcfl5, Tdrd12, Tdrd5, Tdrd9, Tdrkh, Tent5b, Tent5c, Terb1,
Terb2, Tesmin, Tet1, Tex11, Tex12, Tex14, Tex15, Tex19.1, Tmprss12, Top3b, Topaz1, Trim41, Trip13, Trp73, Tsc22d3, Tsn, Ubb, Ube2b, Ube2s, Ubr2, Vrk1, Wdr62, Ythdc2, Zar1, Zar1l,
Zcchc8, Zcwpw1, Zfp541, Zmym3, Zswim7
